# extrinsic allergic alveolitis

Organism: Homo sapiens
Source: Rat Genome Database disease ontology annotations
Evidence codes: EXP inferred from experiment; IAGP association of genotype and phenotype; IDA direct assay; IEP expression pattern; ISO sequence orthology

An interstitial lung disease involving inflammation of alveoli and smallest airways (bronchioles) of the lung caused by an allergic reaction to inhaled organic dusts containing microorganisms or proteins, and chemicals. Symptoms include chills, cough, fever, malaise, shortness of breath, loss of appetite and weight loss.

Genes annotated directly (29):
- ACE (angiotensin I converting enzyme): IEP PMID:19218674
- CCL5 (C-C motif chemokine ligand 5): IEP PMID:10384061; ISO PMID:16387809
- CCL7 (C-C motif chemokine ligand 7): ISO PMID:20027288
- CCR3 (C-C motif chemokine receptor 3): IEP PMID:19842835
- CD86 (CD86 molecule): ISO PMID:19282343
- CXCL10 (C-X-C motif chemokine ligand 10): IEP PMID:15725351; ISO PMID:14991597
- CXCL11 (C-X-C motif chemokine ligand 11): ISO PMID:14991597
- CXCL9 (C-X-C motif chemokine ligand 9): IEP PMID:15725351; ISO PMID:14991597
- CXCR3 (C-X-C motif chemokine receptor 3): IEP PMID:19842835; ISO PMID:14991597
- CYP2E1 (cytochrome P450 family 2 subfamily E member 1): IEP PMID:20514434
- IL13 (interleukin 13): ISO PMID:20861649; ISO PMID:9916735
- IL17A (interleukin 17A): ISO PMID:19151189; ISO PMID:20421647
- IL17RA (interleukin 17 receptor A): ISO PMID:19414809
- IL1A (interleukin 1 alpha): ISO PMID:10882225
- IL1B (interleukin 1 beta): ISO PMID:1519663 | disease progression, IEP PMID:19556641
- IL5 (interleukin 5): ISO PMID:19151189
- NOS2 (nitric oxide synthase 2): IEP PMID:11789718
- SFTPA1 (surfactant protein A1): IEP PMID:10543276
- SOD2 (superoxide dismutase 2): EXP from CTD PMID:10673208
- TAP1 (transporter 1, ATP binding cassette subfamily B member): susceptibility, IAGP PMID:18342853
- TLR2 (toll like receptor 2): ISO PMID:25834936
- TLR4 (toll like receptor 4): ISO PMID:25834936
- TLR6 (toll like receptor 6): ISO PMID:20070409
- TLR8 (toll like receptor 8): ISO PMID:25834936
- TNC (tenascin C): IEP PMID:9780295
- TNF (tumor necrosis factor): IDA PMID:15653992; ISO PMID:10882225
- TNFRSF1A (TNF receptor superfamily member 1A): IEP PMID:15929959
- TNFRSF1B (TNF receptor superfamily member 1B): IEP PMID:15929959
- VEGFA (vascular endothelial growth factor A): IEP PMID:15764076

Further genes annotated to more specific terms (5):
IL10, IL17F, MUC1, IL12B, PNPLA6

Identifier: DOID:841
Synonyms: extrinsic allergic alveolitides; hypersensitivity pneumonitides; hypersensitivity pneumonitis
Parent terms: is a respiratory allergy; is a interstitial lung disease
Child terms with annotated genes: bird fancier's lung (5); farmer's lung (2); sick building syndrome (1)
